Organism: Caenorhabditis elegans
Source: WormEnrichr library GO Biological Process 2018
Set type: genes annotated to a Gene Ontology biological process

Genes (13):
- luc-7L (LUC7-related splicing factor homolog)
- uaf-1 (Splicing factor U2AF 65 kDa subunit)
- prp-39 (Pre-mRNA-processing factor 39)
- rsp-3 (putative splicing factor, arginine/serine-rich 3)
- luc-7L3 (Luc7-like protein 3)
- etr-1 (RRM domain-containing protein)
- ZK616.1 (RRM domain-containing protein)
- swp-1 (Protein SWAP;SURP motif domain-containing protein;Suppressor of white apricot N-terminal domain-containing protein)
- unc-75 (RRM domain-containing protein)
- snrp-3 (U1 small nuclear ribonucleoprotein C)
- mog-2 (putative U2 small nuclear ribonucleoprotein A')
- Y119D3B.12 (LUC7 related splicing factor homolog;Luc7-like protein 3)
- isy-1 (Protein isy-1)

Gene set: mRNA splice site selection (GO:0006376)
